# ossification involved in bone maturation

Organism: Danio rerio
Source: FishEnrichr library Phenotype GeneRIF Predicted zscore
Set type: genes predicted for the term from their co-expression with genes already linked to it

Genes (102):
gfpt1, pes1, sox9a, ptch2, mmp15b, wnt2, flncb, lamb1a, fbn3, igf2bp1, col4a5, wwtr1, col4a6, creb3l2, myf5, col1a1b, crabp2b, tfap2c, grhl1, efnb2b, fgfr2, notch2, fzd7a, itgav, meox1,
kremen1, adgra2, ephb4a, smo, mmp14a, hoxc9a, sparc, ism1, znf503, net1, fras1, hapln1a, yap1, ajuba, sfrp5, pdgfra, serpinh1b, alcamb, krt8, hmcn2, cyp26b1, meis3, col18a1a, fgf3, angptl2b,
foxc1a, cdon, amotl2a, klf6a, cemip2, nog1, sulf1, gli2a, hoxb1a, lama5, nrarpa, dlx3b, cers2b, wnt3a, ntn2, itga8, cxcl12b, hes1, jupa, fzd2, ybx1, greb1, jag1b, mmp2, ephb4b,
tp63, dld, nkx2.7, bmp2a, vclb, lama1, notch3, gpc4, gli1, gli2b, cnn2, znf703, enpp2, boc, frem1b, foxc1b, cdx4, erbb2, col12a1b, mmp11a, plod1a, lum, col1a1a, ackr3b, frem3,
cdh2, fgfr1a
